# ENFLURANE

Organism: Homo sapiens
Source: DGIdb

Targets (31):
- KCNK2 (potassium two pore domain channel subfamily K member 2): potentiator; ChEMBL
- GLRA1 (glycine receptor alpha 1): positive modulator; ChEMBL, TEND, TdgClinicalTrial
- GABRA6 (gamma-aminobutyric acid type A receptor subunit alpha6): positive modulator; ChEMBL
- KCNK3 (potassium two pore domain channel subfamily K member 3): potentiator; ChEMBL
- GABRB2 (gamma-aminobutyric acid type A receptor subunit beta2): positive modulator; ChEMBL
- GABRB3 (gamma-aminobutyric acid type A receptor subunit beta3): positive modulator; ChEMBL
- GABRE (gamma-aminobutyric acid type A receptor subunit epsilon): positive modulator; ChEMBL
- GABRG3 (gamma-aminobutyric acid type A receptor subunit gamma3): positive modulator; ChEMBL
- GABRB1 (gamma-aminobutyric acid type A receptor subunit beta1): positive modulator; ChEMBL
- GABRA1 (gamma-aminobutyric acid type A receptor subunit alpha1): positive modulator; ChEMBL, TEND, TdgClinicalTrial
- GABRA5 (gamma-aminobutyric acid type A receptor subunit alpha5): positive modulator; ChEMBL
- ATP5F1D (ATP synthase F1 subunit delta): TEND, TdgClinicalTrial
- RYR1 (ryanodine receptor 1): PharmGKB
- ATP2C1 (ATPase secretory pathway Ca2+ transporting 1): TEND, TdgClinicalTrial
- GRIA1 (glutamate ionotropic receptor AMPA type subunit 1): TEND, TdgClinicalTrial
- GABRG2 (gamma-aminobutyric acid type A receptor subunit gamma2): positive modulator; ChEMBL
- MT-ND1 (mitochondrially encoded NADH dehydrogenase 1): TEND, TdgClinicalTrial
- CACNA1S (calcium voltage-gated channel subunit alpha1 S): PharmGKB
- GABRG1 (gamma-aminobutyric acid type A receptor subunit gamma1): positive modulator; ChEMBL
- KCNA1 (potassium voltage-gated channel subfamily A member 1): TEND, TdgClinicalTrial
- KCNK10 (potassium two pore domain channel subfamily K member 10): potentiator; ChEMBL
- GABRA4 (gamma-aminobutyric acid type A receptor subunit alpha4): positive modulator; ChEMBL
- GABRA3 (gamma-aminobutyric acid type A receptor subunit alpha3): positive modulator; ChEMBL
- GABRA2 (gamma-aminobutyric acid type A receptor subunit alpha2): positive modulator; ChEMBL
- GLRB (glycine receptor beta): positive modulator; ChEMBL
- GABRD (gamma-aminobutyric acid type A receptor subunit delta): positive modulator; ChEMBL
- KCNK9 (potassium two pore domain channel subfamily K member 9): potentiator; ChEMBL
- GABRP (gamma-aminobutyric acid type A receptor subunit pi): positive modulator; ChEMBL
- GABRQ (gamma-aminobutyric acid type A receptor subunit theta): positive modulator; ChEMBL
- KCNMA1 (potassium calcium-activated channel subfamily M alpha 1): TEND, TdgClinicalTrial
- KCNK18 (potassium two pore domain channel subfamily K member 18): potentiator; ChEMBL
